Organism: Homo sapiens
Source: miEAA, TransmiR Transcription factors precursor

microRNAs (1):
hsa-mir-146b

microRNA set: PAX8
